secondary lysosome (GO:0005767)
Drosophila melanogaster, FlyEnrichr library GO Cellular Component 2018

Set type: genes annotated to a Gene Ontology cellular component

Genes (10):
Atg8a, mio, ninaE, Nprl2, Nprl3, Nup44A, Synj, TER94, Vamp7, Wdr24
